# platelet-derived growth factor alpha-receptor activity

Organism: Gallus gallus
Source: Gene Ontology annotations
Aspect: molecular function
Evidence codes: IBA biological aspect of ancestor; IEA electronic annotation

Combining with platelet-derived growth factor isoform PDGF-AA, PDGF-BB or PDGF-AB to initiate a change in cell activity.

Genes annotated directly (1):
- PDGFRA (platelet-derived growth factor receptor, alpha polypeptide): enables, IEA; IBA

Identifier: GO:0005018
Synonyms: alphaPDGF receptor activity; PDGF alpha-receptor activity
Parent terms: is a platelet-derived growth factor receptor activity
